PATZ1 (POZ/BTB and AT hook containing zinc finger 1)
Homo sapiens, ChEA3 tissue library, brain

Content: genes co-expressed with the factor in samples of this tissue

Co-expressed genes (300):
TUBB, NONO, ILF3, CD24, RPLP0, VANGL2, OR4V1P, EEF1G, DPYSL5, MARCKSL1, NES, MROH2A, KDM1A, TRIM28, EEF1A1, ODC1, GPC2, MN1, RPL18A, JPT1, TCF3, SSRP1, TUBA1A, RPL3, DCHS1,
HNRNPA1, CRMP1, IGF2BP1, NKAIN1, EFNA2, RPL8, YBX1, CHD7, TUBB3, NOTCH1, HNRNPA2B1, HNRNPC, DRAXIN, PGD, MAGED1, TUBB2B, EIF3L, DHX9, PLPPR3, CACNG4, CHD4, DPYSL3, SMARCA4, SBK1, DBN1,
ST8SIA2, RCC2, MAGED4B, NT5DC2, ACTG1, NOTCH3, DTX4, RPS11, EPHB2, IGFBP2, MACROH2A2, RPS3, HDGFL1, SMO, ARID1A, LMNB1, GOLGA2P7, HCFC1, IMPDH2, TEAD2, CTBP2, RPL29, RPL19, EEF2, NREP,
DCAF7, CD276, MAGED4, SMARCC1, KHDRBS1, FSCN1, RPS5, CSNK1E, NSD2, LMNB2, TSPAN18, IGSF9, GAREM2, ZFTA, SEPHS1, RPL4, ACLY, CACNA1H, MEX3A, IGDCC3, EIF4A1, RCOR2, DOT1L, EWSR1, ZMIZ1,
TBC1D16, CBX2, DPYSL4, FADS2, ZNF618, MYCN, RBMX, ADAMTS7, HNRNPR, RP11-275A14.1, TCF7L1, SEMA5B, PHF21B, LDLR, MIDN, ABL1, TRIM24, DDR1, DACH1, ZBED4, RPL5, PABPC1, RBM15B, FDFT1, GMIP,
HNRNPF, IGF2BP2, IGSF3, UHRF1, GSE1, TTYH3, NKX1-1, SALL2, CCT7, ATAT1, REC8, FCN2, H1-10, MMP15, RACK1, SMARCD1, ZNF702P, MAP6, APEX1, LRP5, FADS1, OR7C2, GPR161, NUP62, BOC,
RAN, TMEM97, ISYNA1, TRAF4, NEUROG2, SF3A2, CENPV, PTBP1, USP22, ZBTB12, PLEKHG2, PRMT1, SQLE, REPIN1, NCAPD2, IPO5, PAFAH1B3, KDM5B, SMC1A, EIF4G2, MCM3, LAPTM4B, RGMA, LLGL1, NUP160,
RPS27, ZNF608, RPL7A, H2BC21, EBF3, PARP1, CCT3, SLC25A6P2, ATP5MC2, GPR50, AGRN, WDR6, FBN3, SFRP1, RPS2P5, HNRNPA0, H3-3A, MAPRE1, MDK, SH3PXD2B, DCC, AUTS2, SFPQ, SCRT2, TSPAN11,
ILF2, FNBP1L, DLG5, DDX39B, RBM8A, MKI67, IGFBPL1, CDH24, JPT2, TMPO, TBC1D3F, CELSR1, RP4-551E13.2, MCL1, VEZF1, GNG4, NIPSNAP1, CPSF1, MSI1, KIF22, PRDX2, TLE1, HIP1, RPL30, POLDIP3,
CTNNA1, HES6, PTPRS, PPP4C, ZNF462, SLC25A6, RP11-65N13.6, RPSA, SMARCB1, OR7E22P, KIF26A, MCM7, HMGN1, SDK2, EIF3F, PHC2, NUP188, MAZ, KAT6A, GPC4, MAGED2, HNRNPA3, NUP210, LIMD2, MACROH2A1,
GATAD2A, TP53I11, FDPS, SDK1, EFS, HNRNPH3, MEX3D, PCGF2, ACVR2B, ERBB2, SERBP1, TOX3, WIZ, CARHSP1, BLOC1S3, HNRNPD, MTF2, HNRNPUL1, IDH1, CRB2, ARK2C, HNRNPU, ZIK1, BANF1, TLE3,
RPL10, HDAC2, ZNF768, ZNF532, CENPO, MSH6, PHB2, NXN, ZBTB5, PCDHB2, TP53, CTB-147N14.7, OR8F1P, RPL10A, CRACD, XRCC5, HMGB3, ZMYM3, SOX1, CBX1, PTK7, ACAT2, PHGDH, KCTD15, ZNF219
